DERL1 (Homo sapiens): relations recorded in MSigDB transcription factor motif sets

DERL1 has its expression controlled by ATF4; ELF1; GABPA; GABPB2; HIF1A; HSF1; HSF2.